Set: RQCD1
Species: Homo sapiens
Database: Enrichr library BioPlex 2017
Set type: proteins that physically interact with the named protein or belong to its complex
Resource: http://bioplex.hms.harvard.edu/

Genes (14):
- CAPZA2 (capping actin protein of muscle Z-line subunit alpha 2)
- CNOT11 (CCR4-NOT transcription complex subunit 11)
- CNOT7 (CCR4-NOT transcription complex subunit 7)
- GADD45B (growth arrest and DNA damage inducible beta)
- GPBP1L1 (GC-rich promoter binding protein 1 like 1)
- IZUMO1 (izumo sperm-oocyte fusion 1)
- MMP7 (matrix metallopeptidase 7)
- NANOS2 (nanos C2HC-type zinc finger 2)
- PCDHA3 (protocadherin alpha 3)
- RIBC1 (RIB43A domain with coiled-coils 1)
- TEX13A (testis expressed 13A)
- TOB1 (transducer of ERBB2, 1)
- VASN (vasorin)
- WRAP73 (WD repeat containing, antisense to TP73)
